Regulator: Nkx2-5 (NK2 homeobox 5)
Species: Mus musculus
Database: RegNetwork

Targets (1033):
Tulp4, Irx3, mmu-miR-3080-3p, mmu-miR-770-3p, Galnt16, mmu-miR-3057-5p, Il18r1, mmu-miR-3058-3p, 2810404M03Rik, mmu-miR-181c-3p, mmu-miR-5115, mmu-miR-872-5p, Nr2f2, mmu-miR-5627-5p, Mir6370, mmu-miR-107-5p, mmu-miR-652-3p, Rasgrp2, Cst7, Pdzph1, Flt1, Mocs2, Hoxc11, Ankrd1, mmu-miR-532-3p,
Mir5132, Ripk4, Stk39, Ptms, Mir6349, Cyp26c1, Tmem252, Eya1, Trim9, Mir343, mmu-miR-466e-5p, Gdf10, Ank1, Gprc5b, Mir703, Mir1953, Wasf1, mmu-miR-328-5p, Dstyk, mmu-miR-344b-3p, Smarca2, Mir194-2, Sim2, Ptprd, mmu-miR-3102-5p,
mmu-miR-326-3p, Wnt3, Teshl, mmu-miR-3066-5p, mmu-miR-206-3p, Igsf21, Tanc1, Lrrtm1, Ttc12, Mylk2, Ttc9c, Mir5128, Ago2, Rad51b, mmu-miR-467a-3p, Atxn7l3b, Gpr135, mmu-miR-1298-3p, A330033J07Rik, 4930515L03Rik, Slc13a1, Mir5112, mmu-miR-200b-3p, Chga, mmu-miR-3086-5p,
Mir9-2, mmu-miR-92a-2-5p, Pcdh17, Hoxc6, Mir6337, mmu-miR-201-5p, mmu-miR-881-5p, Rbm47, Dpp10, E230029C05Rik, Alx1, mmu-miR-667-3p, C130083M11Rik, mmu-miR-362-5p, Plpp3, Mir5131, Mir5046, Mir5116, Creb3l2, mmu-miR-1196-3p, Lcmt2, Mir690, Brpf3, mmu-miR-374c-3p, Chchd5,
mmu-miR-377-3p, mmu-miR-3110-3p, Mir145b, Cbx6, Gpc3, mmu-miR-344b-5p, Wnt10a, mmu-miR-3070b-5p, Pola1, Eef1g, Ddx47, Apc, Mir221, Mir6414, Sult6b1, Kcnf1, Zcchc13, Mir5122, mmu-miR-377-5p, Copb1, Parp11, Padi6, Tgfbr3l, mmu-miR-3077-3p, Scube2,
mmu-miR-194-2-3p, mmu-miR-540-3p, Cfap70, mmu-miR-3074-5p, mmu-miR-193a-5p, Mir6352, Gm10578, mmu-miR-188-3p, Adgrl3, Flnc, Mink1, Gapvd1, mmu-miR-326-5p, Msgn1, Mpped2, mmu-miR-592-3p, Rhoa, Mir192, mmu-miR-376c-5p, Gm11529, mmu-miR-190b-5p, Hivep3, Tank, mmu-miR-200b-5p, mmu-miR-878-5p,
Ssmem1, mmu-miR-880-5p, Traf3ip2os1, 4933413L06Rik, mmu-miR-224-5p, Fgf6, mmu-miR-379-5p, Dpysl5, mmu-miR-466c-5p, mmu-miR-511-5p, mmu-miR-551b-5p, Trim66, mmu-miR-1843a-3p, Plcd1, A330102I10Rik, Col5a1, Phlpp2, mmu-miR-126-5p, mmu-miR-542-5p, Mir717, mmu-miR-133a-5p, Pard3, Mir1961, Mir704, Zranb1,
Trpm3, Stk24, mmu-miR-411-5p, mmu-miR-1839-3p, Arrdc3, Eomes, Swap70, mmu-miR-423-3p, Osbp2, Col17a1, mmu-miR-1894-3p, Nudt4, Flnb, Upp2, mmu-miR-671-3p, mmu-miR-192-3p, mmu-miR-216b-5p, Mapk12, Krt82, mmu-miR-200a-5p, Dmtn, Sox6, Mir5110, mmu-miR-297a-5p, Klhl14,
Muc15, Npr1, Ctnna3, mmu-miR-670-3p, Nit2, Ptk6, Zfp219, Mff, Adgra3, Wdfy2, mmu-miR-700-3p, Ucp3, Dcdc2a, mmu-miR-182-5p, mmu-miR-493-5p, Tcf4, Dnajb3, Ccr3, mmu-miR-873a-3p, Map2k7, Mir6353, Ccnd2, mmu-miR-222-5p, Jarid2, mmu-miR-181b-2-3p,
Klf5, mmu-miR-743b-3p, Fzd10, mmu-miR-133a-3p, mmu-miR-100-5p, Clstn2, Mir6239, Uros, Mef2a, Runx1t1, Il1rapl1, AI480653, 1700094M24Rik, Gm13375, Mir1971, mmu-miR-3102-3p, Or6p1, Gpn2, Mir669i, Mir1969, Cdc50c, Mir195b, mmu-miR-137-3p, Vstm2l, mmu-miR-3085-3p,
mmu-miR-501-5p, mmu-miR-181a-5p, mmu-miR-3101-3p, Atp8b5, Pfpl, Satb2, Ccdc192, mmu-miR-3095-5p, Nr4a3, mmu-miR-376a-3p, mmu-miR-221-3p, Mir6372, Tas2r108, mmu-miR-1b-3p, Kcne1, Asphd2, Npcd, mmu-miR-654-5p, mmu-miR-26a-2-3p, Ntrk3, Mir5113, Slc50a1, Romo1, Mir669j, mmu-miR-5623-3p,
Ascl5, Nkx2-2os, Mir6377, Or9a2, Slc12a6, mmu-miR-146a-5p, mmu-miR-379-3p, Brcc3dc, mmu-miR-3083-3p, Hmbs, mmu-miR-299a-3p, mmu-let-7c-2-3p, Mettl15, 2810471M01Rik, mmu-miR-9-3p, Mir1b, Drgx, Mir3085, Pde7a, mmu-miR-504-5p, mmu-miR-698-5p, Mir761, Mir6364, mmu-miR-466a-5p, mmu-miR-19b-2-5p,
Tbx20, Lmod1, Setd2, mmu-miR-411-3p, Tcf7l2, Mir5098, Mir697, Gm19990, mmu-miR-673-3p, Slmap, mmu-miR-1231-3p, Rdh13, mmu-miR-487b-3p, Cnksr2, mmu-miR-547-5p, Gmnc, mmu-miR-3082-3p, Prdm1, Rab8b, Mir7-1, 9530052E02Rik, mmu-miR-181b-5p, mmu-miR-32-5p, mmu-miR-615-5p, Acss2,
mmu-miR-743b-5p, mmu-miR-26a-5p, mmu-miR-760-3p, Cdyl, mmu-let-7e-3p, Gm4265, Polg2, Cbx2, mmu-miR-669a-5p, mmu-miR-200a-3p, mmu-miR-450a-2-3p, mmu-miR-493-3p, mmu-miR-23b-5p, Mmp9, Bpnt2, mmu-miR-3072-3p, Tspan4, mmu-miR-9-5p, mmu-miR-3064-5p, Cacna1d, 4930562F07Rik, Grik1, Hoxc4, Dnaaf6, Arid5b,
Ptgr3, mmu-miR-667-5p, Wrn, Rhod, mmu-miR-547-3p, Cacna1s, Gnb5, mmu-miR-222-3p, mmu-miR-542-3p, Pja2, Atp6v1d, mmu-miR-130a-3p, Mir6356, Casz1, BC030500, mmu-miR-5107-5p, mmu-miR-3105-3p, Pax7, mmu-miR-450b-3p, Mir687, Magi2, Mir5133, 0610040F04Rik, mmu-miR-675-5p, B930092H01Rik,
mmu-miR-532-5p, mmu-miR-1298-5p, Fezf2, Mir1900, Ank2, Dnase1l2, Mir1907, Tnrc6b, Exosc8, mmu-miR-297b-3p, mmu-miR-3105-5p, Mir6405, mmu-miR-3061-5p, Mir6407, mmu-miR-130a-5p, Eps8, mmu-miR-1843a-5p, Prkg1, mmu-miR-297c-3p, Ebf1, mmu-miR-1251-3p, A730017L22Rik, Emd, mmu-miR-466c-3p, Mir1950,
Tm4sf4, Gabbr2, Mir218-1, Crabp2, mmu-miR-3066-3p, mmu-miR-181c-5p, Mir6412, mmu-miR-741-5p, Ing4, Pex1, mmu-miR-466d-3p, Fmo5, Rps6ka6, mmu-miR-539-5p, Gbx2, mmu-miR-5620-3p, mmu-miR-3107-3p, mmu-miR-125a-5p, mmu-miR-467d-3p, mmu-miR-154-5p, Slc14a1, Etv1, Hdgfl1, Fli1, Gm6150,
Cbfb, Dnajc1, mmu-miR-31-5p, Dus2, mmu-miR-3108-5p, Map3k3, Bub1, Helb, mmu-miR-19b-3p, mmu-miR-125b-2-3p, Per1, Sytl3, mmu-let-7c-5p, Elmo3, mmu-miR-216b-3p, Rsph6a, mmu-let-7a-5p, Mir6350, Hand1, mmu-miR-743a-3p, Slc30a3, mmu-let-7b-5p, mmu-miR-670-5p, mmu-miR-3067-5p, Mir28a,
Lgi2, Pcdhga3, Abhd10, Scai, Hoxc9, mmu-miR-28a-3p, mmu-miR-3088-3p, Lmo4, mmu-miR-3096b-3p, Ccdc51, mmu-miR-218-5p, Creb5, Brd4, Mir6369, Ppp1r16a, mmu-miR-467b-3p, Ifi205, mmu-miR-193a-3p, Npdc1, Mir706, Sema6a, Znrf4, mmu-miR-5618-5p, mmu-miR-615-3p, Lipc,
mmu-miR-7a-5p, Prorp, Reep4, Mir467h, S100g, Myocd, Trappc11, mmu-miR-27b-5p, mmu-miR-92a-3p, mmu-miR-541-3p, Agtr2, Hsd17b2, Med13, Mir707, Pcdhga2, mmu-miR-675-3p, mmu-miR-872-3p, mmu-miR-3070a-3p, mmu-miR-3057-3p, mmu-miR-146a-3p, Noazfp, mmu-miR-219-5p, mmu-miR-381-5p, mmu-miR-1943-5p, mmu-miR-320-5p,
Sh3kbp1, mmu-miR-381-3p, Rpia, Adgrd1, Pnma5, Mab21l2, Abcc9, Spink6, Nin, Jade2, Dbndd2, Mir3470b, mmu-miR-429-5p, Or4f6, Mir3971, mmu-miR-450b-5p, mmu-miR-881-3p, mmu-miR-541-5p, mmu-miR-463-5p, mmu-miR-1934-3p, mmu-miR-501-3p, Prox1, mmu-miR-196a-2-3p, mmu-miR-18b-3p, mmu-miR-487b-5p,
mmu-miR-3061-3p, Mir615, mmu-miR-107-3p, G6pc3, mmu-miR-374b-3p, Diaph3, Htr1f, Phex, Or5al5, Igsf6, Scg2, Tert, Bcl11a, Akt2, Zmynd8, mmu-miR-297a-3p, Txnrd1, Cbll1, mmu-miR-5623-5p, Camta2, mmu-miR-1894-5p, Nlgn1, mmu-miR-743a-5p, Phospho1, Sfxn2,
Cldn22, Kcnip4, mmu-miR-1196-5p, mmu-miR-496a-3p, Mir762, C530005A16Rik, Mir1963, Tsc2, Slc6a15, mmu-miR-181d-5p, Mir592, Slitrk5, mmu-miR-217-5p, Gclc, mmu-miR-466l-3p, Mef2c, mmu-miR-467a-5p, mmu-miR-376c-3p, Mir705, Trim63, BC032203, mmu-miR-181a-2-3p, 4933430H16Rik, Cd160, mmu-miR-3080-5p,
mmu-miR-1251-5p, Krt85, Tas2r137, 4833428L15Rik, mmu-miR-1199-3p, Gucy2c, mmu-miR-150-5p, mmu-miR-208b-5p, 9330182O14Rik, Nkx2-4, mmu-miR-1966-5p, Gsx2, mmu-miR-135a-5p, Zfp182, Nppa, mmu-miR-500-3p, Ift52, Mir678, Mir466j, mmu-miR-5107-3p, Mir137, Ngb, Fam229a, Arhgap36, mmu-miR-5618-3p,
mmu-miR-182-3p, mmu-miR-101b-5p, Slc6a14, Nog, mmu-miR-3083-5p, mmu-miR-879-5p, mmu-miR-698-3p, Fgf3, mmu-miR-31-3p, Hoxc5, Synrg, mmu-miR-5132-3p, Top1mt, mmu-miR-337-3p, 2900092D14Rik, Acaca, Scx, mmu-miR-465c-3p, mmu-miR-429-3p, mmu-miR-3086-3p, Nfe2l1, Clasp2, Kcnj3, mmu-miR-652-5p, mmu-miR-3088-5p,
Fam236c, Prr27, mmu-miR-3058-5p, mmu-miR-20b-3p, Uncx, Thsd7a, mmu-miR-5109, Srf, Osr2, Acot12, mmu-miR-337-5p, Izumo1r, mmu-miR-3072-5p, Arhgap24, Gpam, mmu-miR-376b-3p, Snora5c, mmu-miR-874-3p, R3hcc1, Tmem35b, mmu-miR-27b-3p, A930009A15Rik, Mir688, Pde1a, Plekhg1,
mmu-miR-363-5p, Mir6371, mmu-miR-452-5p, Gria2, Anxa1, Gm10390, Kat6b, Olig3, mmu-miR-468-5p, Reps2, A830019L24Rik, Pbx3, mmu-miR-1966-3p, Mir6390, mmu-miR-669h-3p, Mir709, Mtx2, Stat4, mmu-miR-18b-5p, Otud7a, 4930524C18Rik, Zc2hc1b, Zic4, mmu-miR-5615-3p, mmu-miR-219-1-3p,
Mir3473d, Mir767, Gpr142, mmu-miR-671-5p, Egfl7, mmu-miR-665-5p, mmu-miR-465a-3p, Gm10549, mmu-miR-32-3p, mmu-miR-3101-5p, Tlx1, Otp, Mir3967, Sytl2, Actl6a, 5430421N21Rik, mmu-miR-199a-5p, Mir1187, Lrrtm2, mmu-miR-5620-5p, Elavl2, Pou6f1, Serpina7, mmu-miR-374c-5p, Esrrg,
mmu-miR-125b-5p, mmu-miR-500-5p, mmu-miR-101b-3p, Klhl1, mmu-miR-3102-5p.2-5p, mmu-miR-199a-3p, Stc2, Fggy, Elp2, Tsc22d3, Lmx1a, Hdac3, mmu-miR-218-1-3p, mmu-miR-3107-5p, mmu-miR-551b-3p, mmu-miR-137-5p, Krtap2-20, Psmc2, Ablim1, mmu-miR-139-5p, Mir1839, Fam107b, Barx2, Skida1, Mir6379,
Gm16551, Gsx1, mmu-miR-297c-5p, mmu-miR-362-3p, Yaf2, mmu-miR-3067-3p, mmu-miR-423-5p, mmu-miR-465a-5p, Rapgef5, mmu-miR-450a-5p, Pcdh9, Chct1, mmu-miR-376b-5p, Asb14, mmu-miR-154-3p, Pgm2, Foxl2os, Mir3962, Mir6404, 1700110K17Rik, mmu-miR-3110-5p, mmu-miR-300-5p, mmu-miR-100-3p, Ldhal6b, mmu-miR-669h-5p,
Krtap1-4, mmu-miR-99a-3p, mmu-miR-99b-3p, Myh2, mmu-miR-24-1-5p, Srek1, mmu-miR-466l-5p, mmu-miR-376a-5p, Mapk11, Serpinb11, mmu-miR-3074-1-3p, Gm8179, Scamp3, mmu-miR-760-5p, mmu-miR-126-3p, mmu-miR-139-3p, mmu-miR-190b-3p, mmu-miR-1231-5p, Smarca4, mmu-miR-3095-3p, H2bc6, Togaram1, Uchl5, mmu-miR-181d-3p, 1700121N20Rik,
Tchh, mmu-miR-1224-5p, Gtf2a2, Silc1, mmu-miR-5132-5p, Mir5119, Plxna4, mmu-miR-463-3p, Cyb561d2, mmu-miR-6537-5p, Tfap2b, mmu-miR-185-5p, Ssna1, mmu-miR-3108-3p, T, Irs4, Nfat5, mmu-miR-878-3p, Nat14, Gm13497, Depdc7, Mir135a-2, mmu-miR-28a-5p, Mir6351, Map4k5,
Dnah9, mmu-miR-300-3p, mmu-miR-1839-5p, Nfam1, Pgbd1, mmu-miR-1224-3p, Rarg, Dlx6os1, Krtap1-5, Neu1, mmu-miR-421-3p, P2rx7, Rnf111, mmu-miR-465c-5p, Thsd4, mmu-miR-320-3p, mmu-miR-1186a, Egf, mmu-miR-540-5p, mmu-miR-1968-3p, Bag2, mmu-let-7e-5p, Pcdhb1, mmu-miR-23b-3p, mmu-miR-654-3p,
Evi2b, Scn1a, 9930014A18Rik, E330013P04Rik, Mir466q, Mirlet7a-2, mmu-miR-201-3p, mmu-miR-221-5p, Tpp1, mmu-miR-466d-5p, 1700019E08Rik, mmu-miR-3070b-3p, Or8b8, Yrdc, St8sia5, Hand2, mmu-miR-3085-5p, mmu-let-7b-3p, Zfp536, Slc6a8, mmu-miR-468-3p, Pcdh10, Gm19619, Snord57, Lrrc4c,
Mtbp, mmu-miR-328-3p, Mir6357, Unc5d, Htr1d, mmu-miR-206-5p, Zfhx4, 1700028I16Rik, mmu-miR-297b-5p, Cntf, Gp5, Ppfibp1, mmu-miR-1957b, Or51i1, mmu-miR-700-5p, mmu-miR-874-5p, Mir6402, Alkbh6, Dlat, mmu-miR-106a-3p, Phactr1, Jdp2, Ankk1, Col11a2, Mir6389,
mmu-miR-299a-5p, Bcan, Cep15, Mex3a, mmu-miR-125a-3p, mmu-miR-99a-5p, mmu-miR-669c-3p, mmu-miR-3064-3p, mmu-miR-1943-3p, Plcb1, Tbx3, Aqp5, Tmem86b, Il15, mmu-miR-3096b-5p, mmu-miR-150-3p, Mir3064, Kcnrg, mmu-miR-7a-1-3p, Foxh1, mmu-miR-539-3p, mmu-miR-741-3p, 9130221H12Rik, Mir5103, mmu-let-7a-2-3p,
Lpar4, mmu-miR-3102-3p.2-3p, mmu-miR-6537-3p, mmu-miR-135a-2-3p, Zxdc, Lhfpl1, Gm10677, Mir1928, Mir467f, Pmp2, Rnf181, Slc44a4, mmu-miR-1940, mmu-miR-188-5p, mmu-miR-592-5p, Dclk1, mmu-miR-1199-5p, mmu-miR-466a-3p, Med25, mmu-miR-1b-5p, Mir5118, Ralyl, Selenoh, mmu-miR-665-3p, mmu-miR-20b-5p,
4930529K09Rik, Irak1, C130021I20Rik, Tssk2, mmu-miR-452-3p, Thrb, mmu-miR-224-3p, Tshz2, Mir1892, Mir6391, 4930488L21Rik, mmu-miR-467d-5p, Scube3, mmu-miR-194-5p, Arhgef6, mmu-miR-192-5p, 4930502A04Rik, mmu-miR-496a-5p, Mir5127, mmu-miR-196a-5p, mmu-miR-5627-3p, Pea15b-ps, Tjp1, Brms1, Slc8a2,
Prok1, Gm11201, Mir718, Net1, 4933416M07Rik, P3r3urf, Wnt11, Mir1967, mmu-miR-466e-3p, Exoc3l, Tomm5, Rac2, Erbb4, Npb, mmu-miR-185-3p, Mir1899, AI606473, Zfp24, mmu-miR-880-3p, Zfand6, Mir105, Grip2, Tcl1, Ankrd66, mmu-miR-467b-5p,
Vegfd, Rac1, mmu-miR-450a-1-3p, Gata4, mmu-miR-669c-5p, mmu-miR-1968-5p, mmu-miR-1934-5p, mmu-miR-504-3p, mmu-miR-421-5p, Tbx1, Or8b4, Ccdc149, Mir1951, mmu-miR-106a-5p, Lmnb1, Stkld1, mmu-miR-3082-5p, Cacna2d3, mmu-miR-363-3p, mmu-miR-873a-5p, Bcl7c, Mir1191, Mir6361, Krtap14, Nkx2-2,
Capzb, mmu-miR-217-3p, mmu-miR-208b-3p, 2500004C02Rik, Rbm3os, Bbs10, Pitx2, Frmd4a, mmu-miR-879-3p, mmu-miR-669a-3p, mmu-miR-673-5p, mmu-miR-3070a-5p, Tex22, Gca, mmu-miR-3077-5p, mmu-miR-5615-5p, mmu-miR-374b-5p, Pou3f4, 6330418K02Rik, Myl1, Rab3ip, mmu-miR-511-3p, Htr2b, mmu-miR-770-5p, Rabgap1,
Mir222, Tbx5, Greb1, mmu-miR-99b-5p, Nbea, 4930405A10Rik, Igsf8, Ttc39c
